# peptidoglycan immune receptor activity

Organism: Macaca mulatta
Source: Gene Ontology annotations
Aspect: molecular function
Evidence codes: IBA biological aspect of ancestor; IEA electronic annotation

Combining with a peptidoglycan and transmitting the signal to initiate an innate immune response.

Genes annotated directly: enables, IBA; IEA (4):
- PGLYRP1 (peptidoglycan recognition protein 1)
- PGLYRP2 (peptidoglycan recognition protein 2)
- PGLYRP3 (peptidoglycan recognition protein 3)
- PGLYRP4 (peptidoglycan recognition protein 4)

Identifier: GO:0016019
Parent terms: is a pattern recognition receptor activity
